telomere capping (GO:0016233)
Saccharomyces cerevisiae, YeastEnrichr library GO Biological Process 2018

Set type: genes annotated to a Gene Ontology biological process

Genes (13):
EXO1 RIF2 RAP1 TEN1 POL12 MRE11 SGS1 PSO2 CDC13 SAE2 RAD50 STN1 RIF1
